Organism: Homo sapiens
Source: Enrichr library BioPlex 2017
Set type: proteins that physically interact with the named protein or belong to its complex
Resource: http://bioplex.hms.harvard.edu/

Genes (23):
- A2M (alpha-2-macroglobulin)
- ART3 (ADP-ribosyltransferase 3 (inactive))
- CANX (calnexin)
- CSGALNACT2 (chondroitin sulfate N-acetylgalactosaminyltransferase 2)
- DPEP2 (dipeptidase 2)
- F9 (coagulation factor IX)
- FBXO6 (F-box protein 6)
- GAA (alpha glucosidase)
- HECTD3 (HECT domain E3 ubiquitin protein ligase 3)
- LYPD4 (LY6/PLAUR domain containing 4)
- LYZL1 (lysozyme like 1)
- LYZL2 (lysozyme like 2)
- NAAA (N-acylethanolamine acid amidase)
- PIGT (phosphatidylinositol glycan anchor biosynthesis class T)
- PLAUR (plasminogen activator, urokinase receptor)
- PON2 (paraoxonase 2)
- PRG3 (proteoglycan 3, pro eosinophil major basic protein 2)
- PTPRK (protein tyrosine phosphatase receptor type K)
- SUSD4 (sushi domain containing 4)
- TAFAZZIN (tafazzin, phospholipid-lysophospholipid transacylase)
- TMEM25 (transmembrane protein 25)
- UBR5 (ubiquitin protein ligase E3 component n-recognin 5)
- ZZEF1 (zinc finger ZZ-type and EF-hand domain containing 1)

Set: POGLUT1
